Curated Gene Ontology annotations of one organism
Evidence codes: EXP inferred from experiment

trimethylamine monooxygenase activity (molecular function, GO:0034899)
- tmm (Trimethylamine monooxygenase): enables, EXP PMID:22006322; enables, EXP PMID:34630359

Organism: Candidatus Pelagibacter sp. HTCC7211
